Organism: Homo sapiens
Source: Enrichr library HuBMAP ASCTplusB augmented 2022
Set type: marker genes of a cell type
Resource: https://hubmapconsortium.github.io/ccf-asct-reporter/

Genes (101):
ACR, ACSM1, ACY3, ADH1A, ADH1C, ALDH3B2, BATF, CACNA1I, CAPN13, CAPN9, CCL4L2, CCR2, CD207, CD300LF, CLEC4F, CPA1, CPSF1P1, CSF2RB, CST7, CX3CR1, CXCR1, CXorf65, DACT2, DRD2, ECRG4,
FAM151A, FAM181A, FBN3, FGD3, FZD10, GIMAP1-GIMAP5, GNA15, GPR20, GRIK3, GUCY2C, HCAR3, HLA-DMB, IQSEC3, KLK6, KLK8, KRT14, LMX1A, LPA, LRRC3B, LY6G6C, METTL24, MFSD6L, MPO, MROH5, MUC20P1,
MUC5B, NHERF4, NOS2, NPTX2, PCDHA11, PCP4, PCP4L1, PDCD1, PHF21B, PIK3R5, PLA1A, PLPPR4, PNOC, PRSS45P, PRSS50, PTPRN2, RGS6, RNASE2, RNASE6, RP1-4G17.5, RUFY4, RXRG, S100A8, S100A9, S100P,
SASH3, SCNN1B, SDR16C5, SH2D3C, SLC7A3, SLC7A4, SMTNL2, SPI1, STRCP1, SYNDIG1, TDO2, TLR8, TLR9, TMEM125, TNMD, TOX3, TPBGL, TSPEAR, TUBB8, TUBB8B, UBASH3A, VSIG4, XCL1, XG, ZNF676,
ZNF831

Gene list: Langerhans cell - Fallopian Tube
